Gene list: Glasses/contacts for short-sightedness 6147 1
Species: Homo sapiens
Database: Enrichr library UK Biobank GWAS v1
Set type: genes mapped to variants associated with a trait
Resource: https://www.ukbiobank.ac.uk/tag/gwas/

Genes (21):
- TSPAN10 (tetraspanin 10)
- LAMA2 (laminin subunit alpha 2)
- COL10A1 (collagen type X alpha 1 chain)
- ZMAT4 (zinc finger matrin-type 4)
- AKAP6 (A-kinase anchoring protein 6)
- CDKN3 (cyclin dependent kinase inhibitor 3)
- NOG (noggin)
- TOX (thymocyte selection associated high mobility group box)
- ZNF449 (zinc finger protein 449)
- PDE11A (phosphodiesterase 11A)
- PRSS56 (serine protease 56)
- PTPRT (protein tyrosine phosphatase receptor type T)
- GJD2 (gap junction protein delta 2)
- BCLAF1 (BCL2 associated transcription factor 1)
- PBX1 (PBX homeobox 1)
- KCNQ5 (potassium voltage-gated channel subfamily Q member 5)
- VIPR2 (vasoactive intestinal peptide receptor 2)
- TMPO (thymopoietin)
- SEMA3D (semaphorin 3D)
- LRRC4C (leucine rich repeat containing 4C)
- KCNMA1 (potassium calcium-activated channel subfamily M alpha 1)
